Gene set: PMC2262896__F6
Species: Homo sapiens
Database: Harmonizome dataset PFOCR Pathway Figure Associations 2024
Description: Interferon signaling (Pathway Figure Optical Character Recognition, )
Study: PMC2262896
Link: https://pfocr.wikipathways.org/figures/PMC2262896__F6.html
Set type: pathway
Association: protein-pathway associations extracted from figures in published literature
Measurement: association by literature curation

Genes (8):
IFIT1, IFITM1, IRF1, IRF9, JAK1, PSMB8, STAT1, STAT2
